ZBTB21 (zinc finger and BTB domain containing 21)
Homo sapiens, ChEA3 tissue library, urinary

Content: genes co-expressed with the factor in samples of this tissue

Co-expressed genes (300):
BACH1 SCAF4 PKNOX1 SSR4P1 SON SYNJ1 AP000295.9 USP16 EPCIP C21orf140 AP000322.53 CH507-396I9.3 DNAJC28 IFNAR1 SH3BGR LTN1 OLIG1 DSCAM HUNK RWDD2B NCAM2 AP001506.1 LOC102723475 S100B YBEY
AP000275.65 IFNGR2 TMPRSS3 ABCG1 GAPDHP16 LCA5L SLC5A3 CLDN14 PRDM15 ITSN1 IGSF5 DSCR8 EVA1C POLR2CP1 LRRC3 CH507-9B2.1 SETD4 RBM11 C21orf91 SMIM11 VPS26C GET1 IL10RB HSPA13 CH507-9B2.9
USP25 ETS2 IFNAR2 UBASH3A DSTNP1 GRIK1 PIGP HLCS DYRK1A SMIM11B RSPH1 RBMX2P1 HEMK2 JAM2 PDE9A SNX19P3 CH507-9B2.5 KCNE2 TRAPPC10 BP-2171C21.6 KCNE1 FBXW11 WDR4 MRPL39 MCM3AP
KRTAP26-1 DONSON TRPM2 MAP3K7CL CHODL SPATA20P1 NEK4P1 CH507-9B2.4 RPS26P5 FAM3B PCP4 TCP10L BACE2 NRIP1 SRSF9P1 ADARB1 OLIG2 EXOSC3 TMEM50B GABPA PWP2 PRMT2 DOP1B KRTAP27-1 PSMG1
DIP2A TEKT4P2 ICOSLG MIS18A AGPAT3 MSANTD2 C2CD2 HSF2BP MORC3 RP11-432N13.2 PCBP3 CBR3 RP11-323I15.2 RBPMSLP TTC3P1 POFUT2 URB1 CYYR1 RPSAP64 CBR1 SLC19A1 SPATC1L BTG3 PCNT PDXK
KRAS SIM2 AL356585.1 AL356585.2 TIAM1 LLPHP2 KCNJ15 KRTAP13-6P SOD1P3 CLIC6 UMODL1 SUMO3 ERG ITGB2 MTRES1 DSCR4 RPL12P9 GAPDHP14 TIMM9P2 DNMT3L RIMKLBP1 METTL21AP1 SLX9 FDX1P2 RPS26P4
PAXBP1 RP11-305O4.2 KRTAP8-2P CLDN8 ATP5MFP1 EXOSC3P1 GATD3 CFAP410 CFAP298 TMPRSS2 POLR2C NLK TEKT4 PTTG1IP AF165138.7 CCT8P1 ABCC13 TIMM9 HMGN1P2 RP11-51E20.1 RRP1 RPL18AP2 PCBP2P1 RCAN1 BRWD1
ERLEC1P1 RP11-613M10.9 SAMSN1 AP000275.64 RNGTTP1 RPS9P1 C21orf58 NCSTNP1 AF121897.4 USF1P1 RRP1B EIF4A1P1 ADAMTS1 MTCYBP21 RPS5P2 BTF3P12 SNRPGP4 PCDHA12 MRPL51P2 CH507-152C13.3 UBE2G2 EIF4A1P8 ANKRD34C RIMKLB SLC37A1
CHAF1B RP11-438N5.2 AC004022.8 RP11-382J24.2 PPM1D FBXW11P1 SLC25A15 RP11-2H8.3 RP11-252I14.2 SREK1IP1 ADAMTS5 RP11-63A23.2 MAPK6P3 CH507-9B2.3 MEMO1 AIRE KRTAP22-2 RPS5P3 HMGN1P36 UBE2A BTF3P6 SLC25A15P5 GART RIPPLY3 DPRXP5
RP11-718M20.5 MRPS6 MRAP RIMKLBP2 PSMD4P1 H2AZP1 RPL3P1 KRTAP20-1 VDAC2P1 NDE1P2 AL354822.1 RPL39P40 KRTAP19-8 TSPEAR AP000563.2 RP11-454L9.2 RPL37P3 UBE3AP2 KRTAP11-1 SNRPGP13 THUMPD1P1 RPS20P1 RP11-215G15.4 RPL34P3 MTND5P1
KRTAP7-1 TUBAP1 LSS TMEM97P1 AP001425.14 IMMT RP11-520B13.8 LIPI AC019181.3 MAPK6P2 RPL23P2 TCP10L2 MYL6P1 SLC6A6P1 H2AZP3 TPTE TCP10L3 PPP1R2P2 KRTAP25-1 KRTAP19-6 SOD1 AP000244.11 RUNX1 KRTAP20-4 KRTAP20-3
RNF6P1 KRTAP6-3 KRTAP6-1 ZNF299P MTND6P21 KRTAP20-2 KRTAP21-3 SIGLEC26P RPL37P4 TFF3 TUBA3C KRTAP21-2 DEFB123 HMGN1P3 CRYAA RP11-139E19.2 TTC3 BP-21201H5.1 AP000705.6 CYCSP41 CRYZL1 AL662852.1 AL929561.1 BX248413.1 CR388407.1
